# cellular response to potassium ion starvation

Organism: Arabidopsis thaliana
Source: Gene Ontology annotations
Aspect: biological process
Evidence codes: IEP expression pattern; IMP mutant phenotype

Any process that results in a change in state or activity of a cell (in terms of movement, secretion, enzyme production, gene expression, etc.) as a result of deprivation of potassium ions.

Genes annotated directly (8):
- MYB72 (myb domain protein 72): involved in, IEP PMID:15489280
- ACO1: involved in, IEP PMID:15173595
- SS2: involved in, IEP PMID:15489280
- CIPK9 (CBL-interacting protein kinase 9): acts upstream of or within, IMP PMID:17486125
- GRF3: involved in, IEP PMID:21094157
- AT1G43910 (P-loop containing nucleoside triphosphate hydrolases superfamily protein): involved in, IEP PMID:15489280
- NPX1 (nuclear protein X1): involved in, IEP PMID:19759343
- PLDEPSILON (phospholipase D alpha 4): acts upstream of or within, IMP PMID:19143999

Identifier: GO:0051365
Synonyms: cellular response to K+ ion deprivation; cellular response to K+ ion starvation; cellular response to potassium ion deprivation; cellular response to potassium starvation
Parent terms: is a cellular response to starvation
